Pseudolymphoma
Homo sapiens, Harmonizome dataset DisGeNET Gene-Disease Associations

Link: https://www.disgenet.org/browser/0/1/0/C0221269
Set type: disease
Association: gene-disease associations curated from genetic association studies
Measurement: genetic association by data aggregation from genome-wide association and other genetic association studies

Genes (51):
- B3GAT1 (beta-1,3-glucuronyltransferase 1)
- BCAR1 (BCAR1 scaffold protein, Cas family member)
- BCL10 (BCL10 immune signaling adaptor)
- BCL2 (BCL2 apoptosis regulator)
- BRCA2 (BRCA2 DNA repair associated)
- CCL2 (C-C motif chemokine ligand 2)
- CCND1 (cyclin D1)
- CDK2AP2 (cyclin dependent kinase 2 associated protein 2)
- CDKN2A (cyclin dependent kinase inhibitor 2A)
- CKAP4 (cytoskeleton associated protein 4)
- CSE1L (chromosome segregation 1 like)
- CTNND1 (catenin delta 1)
- DCTN6 (dynactin subunit 6)
- FYRD1 (FYRN and FYRC domains INO80 complex interactor 1)
- HIF1A (hypoxia inducible factor 1 subunit alpha)
- ICOS (inducible T cell costimulator)
- IFI27 (interferon alpha inducible protein 27)
- IL3RA (interleukin 3 receptor subunit alpha)
- KNTC1 (kinetochore associated 1)
- LAMTOR2 (late endosomal/lysosomal adaptor, MAPK and MTOR activator 2)
- LEPR (leptin receptor)
- MME (membrane metalloendopeptidase)
- NFATC1 (nuclear factor of activated T cells 1)
- NOS1 (nitric oxide synthase 1)
- NOS2 (nitric oxide synthase 2)
- PDGFRA (platelet derived growth factor receptor alpha)
- PRB2 (proline rich protein BstNI subfamily 2)
- PSMD9 (proteasome 26S subunit, non-ATPase 9)
- PTPN6 (protein tyrosine phosphatase non-receptor type 6)
- RANGAP1 (Ran GTPase activating protein 1)
- RPE65 (retinoid isomerohydrolase RPE65)
- RPP14 (ribonuclease P/MRP subunit p14)
- S100A9 (S100 calcium binding protein A9)
- SEC14L2 (SEC14 like lipid binding 2)
- SF3B6 (splicing factor 3b subunit 6)
- SLC2A1 (solute carrier family 2 member 1)
- SMUG1 (single-strand-selective monofunctional uracil-DNA glycosylase 1)
- SPHK1 (sphingosine kinase 1)
- SPHK2 (sphingosine kinase 2)
- SUB1 (SUB1 regulator of transcription)
- TICAM2 (TIR domain containing adaptor molecule 2)
- TMED7 (transmembrane p24 trafficking protein 7)
- TMED7-TICAM2 (TMED7-TICAM2 readthrough)
- TNFRSF8 (TNF receptor superfamily member 8)
- TP53 (tumor protein p53)
- TP63 (tumor protein p63)
- TSPYL2 (TSPY like 2)
- USP34 (ubiquitin specific peptidase 34)
- UVRAG (UV radiation resistance associated)
- VEGFA (vascular endothelial growth factor A)
- ZNRD2 (zinc ribbon domain containing 2)
